GO term: cortical microtubule
Species: Canis lupus familiaris
Database: Gene Ontology annotations
Description: Arrays of microtubules underlying and connected to the plasma membrane in the cortical cytosol.
Identifier: GO:0055028
Parent terms: is a cytoplasmic microtubule; part of cortical microtubule cytoskeleton
Aspect: cellular component
Evidence codes: IEA electronic annotation

Genes annotated directly (1):
- NUMA1 (nuclear mitotic apparatus protein 1): located in, IEA
